GO term: phagocytic vesicle
Species: Gallus gallus
Database: Gene Ontology annotations
Description: A membrane-bounded intracellular vesicle that arises from the ingestion of particulate material by phagocytosis.
Identifier: GO:0045335
Synonyms: phagosome
Parent terms: is a endocytic vesicle
Child terms with annotated genes: phagocytic vesicle membrane (31); early phagosome (6); phagolysosome (4)
Aspect: cellular component
Evidence codes: IBA biological aspect of ancestor; IEA electronic annotation; ISS sequence or structural similarity; TAS traceable author statement

Genes annotated directly (4):
- OVAL (ovalbumin (SERPINB14)): located in, TAS
- RAB11FIP5 (RAB11 family interacting protein 5): is active in, IBA
- RAB14 (RAB14, member RAS oncogene family): located in, IEA | is active in, IBA
- VAMP7 (vesicle associated membrane protein 7): located in, ISS PMID:15470500

Genes annotated directly: located in, IEA (34):
A0A8V1ABB1 ABCA1 AMBRA1 ANXA11 APPL1 ATG14 BECN1 CDC42 CDC42EP4 FMNL1 GSN KIF5B LAMP1 MTOR NOD1 PLD4 RAB11A RAB20 RAB22A RAB23 RAB31 RAB32 RAB39A RAB43 RAB8B
SRGAP2 STX8 STXBP4 SYT11 TCIRG1 TLR7 UVRAG VIM ZDHHC5

Genes annotated directly: is active in, IBA | located in, IEA (4):
- RAB34 (RAB34, member RAS oncogene family)
- RAB38 (RAB38, member RAS oncogene family)
- RAB7A (RAB7A, member RAS oncogene family)
- RAB7B (RAB7B, member RAS oncogene family)

Further genes annotated to more specific terms (20):
APPL2 SLC11A1 SLC48A1 MPEG1 LAMP2 UNC93B1 OCRL RAB9B SLC9A9 ADAM8 PIKFYVE SYT7 INPP5B RAB8A SYK RAB10 RAB11AL PIP4P1 HVCN1 SLC15A2
